GO term: estrogen metabolic process
Species: Bos taurus
Database: Gene Ontology annotations
Description: The chemical reactions and pathways involving estrogens, C18 steroid hormones that can stimulate the development of female sexual characteristics. Also found in plants.
Identifier: GO:0008210
Synonyms: estrogen metabolism; oestrogen metabolic process; oestrogen metabolism
Parent terms: is a steroid metabolic process; is a hormone metabolic process
Child terms with annotated genes: estrogen biosynthetic process (8)
Aspect: biological process
Evidence codes: IBA biological aspect of ancestor; IEA electronic annotation; ISS sequence or structural similarity

Genes annotated directly (7):
- HSD17B10 (hydroxysteroid 17-beta dehydrogenase 10): involved in, IEA; ISS; IBA
- CYP1B1 (cytochrome P450 family 1 subfamily B member 1): involved in, IBA; IEA
- CYP1A2 (cytochrome P450 family 1 subfamily A member 2): involved in, IBA; IEA
- HSD17B4 (hydroxysteroid 17-beta dehydrogenase 4): involved in, IEA
- CYP1A1 (cytochrome P450 family 1 subfamily A member 1): involved in, IBA; IEA
- SULT1E1 (sulfotransferase family 1E member 1): involved in, ISS
- HSD17B8 (hydroxysteroid 17-beta dehydrogenase 8): involved in, IEA

Further genes annotated to more specific terms (7):
CYP19A1, DHRS11, HSD17B1, HSD17B12, HSD17B6, HSD17B7, RDH8
